Organism: Homo sapiens
Source: LncTarD

Positively regulated targets (3):
- GAS5 (growth arrest specific 5): Oral squamous cell carcinoma, transcriptional regulation, apoptosis process(+);cell growth(-); PMID 31583913
- LETR1 (lymphatic endothelial transcriptional regulator lncRNA 1): Pancreatic ductal adenocarcinoma, interact with protein, cell proliferation(-);WNT/beta-catenin signaling pathway(-); PMID 31027497
- RAPIA: Atherosclerosis, enhencer, cell proliferation(+);apoptosis process(-); PMID 32268789

Negatively regulated targets (2):
- GAPLINC (gastric adenocarcinoma associated, positive CD44 regulator, long intergenic non-coding RNA): Non-small cell lung cancer, histone modification, chemoresistance(+); PMID 29845246; Non-small cell lung cancer, histone modification, chemoresistance(+); PMID 29845246
- ST3GAL6-AS1 (ST3GAL6 antisense RNA 1): Colorectal cancer, tumorigenesis(-);cell metastasis(-);cell proliferation(-);apoptosis process(+);TNM stage(-);PI3K/AKT signaling pathway(-); PMID 30613961

Regulator (lncRNA or gene): FOXO1 (forkhead box O1)
